Organism: Mus musculus
Source: miEAA, miRTarBase mature

microRNAs (1):
mmu-miR-1199-5p

microRNA set: Sdr9c7
